Organism: Homo sapiens
Source: miEAA, miRPathDB GO Cellular component mature

microRNAs (25):
hsa-let-7b-5p, hsa-miR-100-5p, hsa-miR-1226-3p, hsa-miR-125b-5p, hsa-miR-1296-5p, hsa-miR-133a-3p, hsa-miR-133b, hsa-miR-149-5p, hsa-miR-181b-5p, hsa-miR-186-5p, hsa-miR-196a-5p, hsa-miR-222-3p, hsa-miR-296-3p, hsa-miR-30a-5p, hsa-miR-324-3p, hsa-miR-331-3p, hsa-miR-34a-5p, hsa-miR-361-5p, hsa-miR-449b-3p, hsa-miR-451a, hsa-miR-484, hsa-miR-615-3p, hsa-miR-6850-3p, hsa-miR-92a-3p, hsa-miR-941

microRNA set: ficolin-1-rich granule lumen
